# hemolytic anemia

Organism: Homo sapiens
Source: Rat Genome Database disease ontology annotations
Evidence codes: EXP inferred from experiment; IAGP association of genotype and phenotype; IDA direct assay; IMP mutant phenotype; ISO sequence orthology

A normocytic anemia that is characterized by the rate of descruction of red blood cells exceeding the rate than they can be made.

Genes annotated directly (47):
- A2M (alpha-2-macroglobulin): ISO PMID:11952820
- AARS1 (alanyl-tRNA synthetase 1): IAGP from ClinVar PMID:25741868
- ABCA3 (ATP binding cassette subfamily A member 3): IAGP from ClinVar PMID:25741868
- ABO (ABO, alpha 1-3-N-acetylgalactosaminyltransferase and alpha 1-3-galactosyltransferase): IDA PMID:3136561
- ACP5 (acid phosphatase 5, tartrate resistant): IAGP from ClinVar PMID:21217752
- ADAMTS13 (ADAM metallopeptidase with thrombospondin type 1 motif 13): IAGP from ClinVar PMID:21676167
- AK1 (adenylate kinase 1): IAGP PMID:10233365
- ALAS2 (5'-aminolevulinate synthase 2): ISO PMID:17082564
- AP4M1 (adaptor related protein complex 4 subunit mu 1): IAGP from ClinVar PMID:24700674
- CD46 (CD46 molecule): IAGP from ClinVar; IAGP from ClinVar PMID:25741868
- CFI (complement factor I): IAGP from ClinVar; IAGP from ClinVar PMID:25741868; IAGP from ClinVar PMID:28492532
- CLCN7 (Cl-/H+ antiporter 7): IAGP from ClinVar PMID:25741868
- COL4A1 (collagen type IV alpha 1 chain): EXP from CTD PMID:23225343
- DOCK11 (dedicator of cytokinesis 11): IAGP from ClinVar
- EIF2AK1 (eukaryotic translation initiation factor 2 alpha kinase 1): EXP from CTD PMID:25411909
- ELAC2 (elaC ribonuclease Z 2): IAGP from ClinVar PMID:23849775
- EPB41 (erythrocyte membrane protein band 4.1): ISO PMID:9927493
- EPO (erythropoietin): EXP from CTD PMID:10733367
- FAS (Fas cell surface death receptor): IAGP from ClinVar PMID:25741868
- FCGR2A (Fc gamma receptor IIa): IMP PMID:15982355
- G6PD (glucose-6-phosphate dehydrogenase): EXP from CTD PMID:2502894; IAGP from ClinVar PMID:12064901
- GCLC (glutamate-cysteine ligase catalytic subunit): EXP from CTD PMID:10515893; IAGP PMID:10733484
- GNB2 (G protein subunit beta 2): IAGP from ClinVar PMID:25741868
- GPI (glucose-6-phosphate isomerase): EXP from CTD PMID:8822954; IAGP from ClinVar PMID:25741868; IAGP from ClinVar PMID:32581362; 1 more
- GSR (glutathione-disulfide reductase): EXP from CTD PMID:13931269
- HBB (hemoglobin subunit beta): IAGP from ClinVar; IAGP from ClinVar PMID:10804732; IAGP from ClinVar PMID:11830454; 5 more
- HMOX1 (heme oxygenase 1): EXP from CTD PMID:9884342
- HP (haptoglobin): IAGP PMID:16637741
- IFNA2 (interferon alpha 2): EXP from CTD PMID:11010742
- ITPA (inosine triphosphatase): EXP from CTD PMID:20547162 | treatment, IAGP PMID:21274861; IAGP PMID:23933495
- KLF1 (KLF transcription factor 1): IAGP from ClinVar PMID:21055716
- LOC107133510: IAGP from ClinVar PMID:10804732
- LRBA (LPS responsive beige-like anchor protein): IAGP from ClinVar PMID:25741868
- PFKL (phosphofructokinase, liver type): IAGP from ClinVar
- PGK1 (phosphoglycerate kinase 1): IAGP PMID:16740138
- PIEZO1 (piezo type mechanosensitive ion channel component 1 (Er blood group)): IAGP from ClinVar PMID:25741868
- PKD1 (polycystin 1, transient receptor potential channel interacting): IAGP from ClinVar PMID:25741868
- PKLR (pyruvate kinase L/R): IAGP from ClinVar PMID:25741868
- RHAG (Rh associated glycoprotein): IAGP PMID:10467273
- SLC4A1 (solute carrier family 4 member 1 (Diego blood group)): EXP from CTD PMID:16227998; IAGP from ClinVar; IAGP from ClinVar PMID:25741868; 1 more
- SMARCA4 (SWI/SNF related BAF chromatin remodeling complex subunit ATPase 4): IAGP from ClinVar PMID:22426308
- SOD2 (superoxide dismutase 2): ISO PMID:11304553
- SPTA1 (spectrin alpha, erythrocytic 1): IAGP from ClinVar PMID:25741868; IAGP from ClinVar PMID:32581362
- SPTB (spectrin beta, erythrocytic): EXP from CTD PMID:9005995; IAGP from ClinVar PMID:25741868
- TCIRG1 (T cell immune regulator 1, ATPase H+ transporting V0 subunit a3): IAGP from ClinVar PMID:25741868
- TPI1 (triosephosphate isomerase 1): EXP from CTD PMID:2876430
- WDFY3 (WD repeat and FYVE domain containing 3): IAGP from ClinVar PMID:25741868

Further genes annotated to more specific terms (255):
AARS2, ABCC6, ACKR1, ACTA1, ADAMTS3, ADD2, AIRE, ALAD, ALB, AMMECR1, ANK1, AP3B1, APOB, APOE, ARID1A, ARID1B, ARSL, ASCC1, ATP11C, ATRX, BAAT, BCL11A, C1GALT1C1, C2, C3,
C3AR1, C5, CACNA1H, CAD, CALCRL, CASK, CBL, CCBE1, CCL2, CCL3, CD36, CD40LG, CD59, CDAN1, CDC42, CDIN1, CFB, CFH, CFHR1, CFHR2, CFHR3, CFHR5, CFTR, CHRNA1, CLN5,
COL1A1, COL4A4, COL4A5, COX4I2, CTLA4, CTSA, CTTN, CXCR4, CYB5A, CYB5R3, CYP1A2, CYP2C19, DGKE, DHCR24, DHODH, DIAPH1, DIAPH3, DNAH14, DNASE1L3, DOCK8, EHBP1L1, EPB42, EPHB4, F2, F3,
FEN1, FLT4, FLVCR1, FOS, FOXC2, FOXP3, FZD6, GALNT14, GATA1, GBA1, GCDH, GCH1, GH1, GLDN, GP1BA, GPX1, GSS, GSTM1, GSTT1, GUSB, HAGH, HAMP, HBA1, HBA2, HBD,
HBE1, HBG1, HBG2, HBS1L, HFE, HK1, HLA-DQA1, HLA-DQB1, HMBS, IFNG, IGFBP3, IL10, IL1A, IL1B, IL1RN, IL33R, IL5, IL6, INS, IRAK4, KCNN4, KIF19, KIF23, LAMB2, LARS2,
LBR, LCN2, LOC106099062, LOC106099063, LOC109951029, LOC110006319, LOC130005080, LOC130005082, LOC130005096, LOC130005102, LOC130005107, LOC130005109, LOC130005111, LOC130005114, LOC130005119, LOC130005124, LOC130005126, LOC130005129, LOC130005134, LOC130005140, LOC130005142, LOC130005154, LOC130005155, LOC130005158, LOC130005160,
LOC130005166, LOC130005176, LOC130005178, LOC130005180, LOC130005181, LOC130063673, LPIN2, LZTR1, MAN2A1, MBL2, MDFIC, MDM2, MGAT2, MOCS3, MPDU1, MTHFR, MYBPHL, MYH9, MYO18A, MYOM1, MYRF, NEB, NEU1, NFE2L2, NFKB1,
NHEJ1, NKX2-5, NOS3, NOTCH2, NPHP4, NPPB, NQO1, NSD1, NT5C3A, NTRK1, PAFAH1B1, PDE9A, PECAM1, PGF, PIGA, PIGT, PJVK, PLA2G7, PLA2R1, PLAT, PON1, PPP1R15A, PRF1, PRKAR1A, PRPF19,
PTPN11, RACGAP1, RAPSN, RHCE, RHD, RIT1, RNF213, ROCK2, RYR1, RYR3, SEC23B, SELP, SERPINA11, SERPINF1, SFTPA1, SHOC2, SLC12A1, SLC14A1, SLC17A5, SLC26A3, SLC35A2, SLC7A7, SMARCAL1, SMARCB1, SOS1,
SUFU, SVOPL, SZT2, TBCE, TBX1, TERT, TFR2, TFRC, TGFB1, THBD, THSD1, TK2, TMEM67, TNF, TNNT2, TPP2, TRIO, TSEN2, TSLP, UBE2Q2, UBN1, UMPS, VCAM1, VEGFA, VPS13D,
VPS4A, WDR44, WDR72, ZMIZ1, ZRSR2

Identifier: DOID:583
Parent terms: is a normocytic anemia
Child terms with annotated genes: Rh deficiency syndrome (1); hemolytic-uremic syndrome (47); hemoglobinuria (8); congenital hemolytic anemia (224); autoimmune hemolytic anemia (19); CD59 Deficiency (1); Glutathione Peroxidase Deficiency, Hemolytic Anemia possibly due to (1); Distal Renal Tubular Acidosis 4 with Hemolytic Anemia (2); Heme Oxygenase 1 Deficiency (1)
